Gene set: loiasis
Species: Homo sapiens
Database: Harmonizome dataset DISEASES Text-mining Gene-Disease Association Evidence Scores
Description: A filariasis that involves parasitic infection of the skin and eyes caused by the nematode Loa loa, which is transmitted through the bite of a deer fly or mango fly. The disease is characterized by episodic angioedema in the arms and legs, and cyst-like enlargements of the connective tissue around the sheaths of muscle tendons. Dead worms may cause chronic abscesses, which may lead to the formation of granulomatous reactions and fibrosis. (Human Disease Ontology, DOID_13523)
Set type: disease
Association: gene-disease associations from automated text-mining of biomedical literature
Measurement: association by text-mining

Genes (18):
SRCIN1 ARAP2 MFF RNF19B ONECUT3 PPP1R14A LARGE1 PRSS21 GSTA3 GSTA2 GSTA4 GSTA1 TRAC CD69 CD4 CCL3 HSP90AA1 CD38
